# spermidine biosynthesis I

Organism: Mus musculus
Source: MouseCyc, ConsensusPathDB

Genes (3):
- Amd1 (S-adenosylmethionine decarboxylase 1)
- Amd2 (S-adenosylmethionine decarboxylase 2)
- Srm (spermidine synthase)
